# dominant optic atrophy plus syndrome

Organism: Caenorhabditis elegans
Source: Alliance of Genome Resources disease annotations
Evidence codes: IEA electronic annotation

A syndrome characterized by visual loss and sensorineural hearing loss with onset in childhood and associated with other symptoms including; progressive external ophthalmoplegia, muscle cramps, hyperreflexia, and ataxia that has material basis in heterozygous mutation in the OPA1 gene on chromosome 3q29.

Associated genes (1):
- eat-3 (Dynamin-like GTPase OPA1, mitochondrial): implicated via orthology, IEA based on OPA1 (Hsa); IEA based on MGM1 (Sce), OPA1 (Hsa)

Identifier: DOID:0111340
Synonyms: AUTOSOMAL DOMINANT OPTIC ATROPHY PLUS SYNDROME; DOA+; OPA1-RELATED OPTIC ATROPHY WITH OR WITHOUT EXTRAOCULAR FEATURES; optic atrophy 1 and deafness; optic atrophy plus syndrome; optic atrophy with or without deafness, ophthalmoplegia, myopathy, ataxia, and neuropathy
Parent terms: is a autosomal dominant disease; is a sensorineural hearing loss; is a syndrome; is a Hereditary Optic Atrophies
